Organism: Danio rerio
Source: Alliance of Genome Resources disease annotations
Evidence codes: IEA electronic annotation

Associated genes (5):
- hspb2 (heat shock protein family B (small) member 2): implicated via orthology, IEA based on Hsp67Bc (Dme)
- hspb8 (heat shock protein family B (small) member 8): implicated via orthology, IEA based on HSPB8 (Hsa), Hspb8 (Mmu)
- cryaa (crystallin, alpha A): implicated via orthology, IEA based on Hsp67Bc (Dme)
- cryaba (crystallin, alpha B, a): implicated via orthology, IEA based on Hsp67Bc (Dme)
- cryabb (crystallin, alpha B, b): implicated via orthology, IEA based on Hsp67Bc (Dme)

Disease: autosomal dominant distal hereditary motor neuronopathy 2
An autosomal dominant distal hereditary motor neuronopathy that is characterized by onset of slowly progressive distal limb weakness and atrophy with onset between 15 to 25 years of age and that has material basis in heterozygous mutation in the gene encoding heat-shock 22-kD protein-8 (HSPB8) on chromosome 12q24.
Identifier: DOID:0111206
Synonyms: autosomal dominant adult spinal muscular atrophy IIA; Charcot-Marie-Tooth disease, spinal, IIA; DHMN2A; distal hereditary motor neuronopathy type 2; distal hereditary motor neuronopathy type 2A; distal hereditary motor neuronopathy, type IIA
Parent terms: is a Charcot-Marie-Tooth disease type 2; is a autosomal dominant distal hereditary motor neuronopathy
